Organism: Xenopus tropicalis
Source: Gene Ontology annotations
Aspect: molecular function
Evidence codes: IBA biological aspect of ancestor

Genes annotated directly (1):
- slc25a17 (solute carrier family 25 member 17): enables, IBA

GO term: FMN transmembrane transporter activity
Enables the directed movement of flavine mononucleotide (FMN) from one side of a membrane to the other.
Identifier: GO:0044610
Synonyms: flavine mononucleotide transmembrane transporter activity
Parent terms: is a nucleotide transmembrane transporter activity; is a carbohydrate derivative transmembrane transporter activity
